# Karyomere

Organism: Homo sapiens
Source: Harmonizome dataset COMPARTMENTS Text-mining Protein Localization Evidence Scores 2025
Set type: cellular component
Association: protein-cellular component associations from automated text-mining of biomedical literature
Measurement: association by text-mining

A membrane-bound intermediate cleavage-stage structure of individual or groups of chromosomes that coalesces and fuses with other karyomeres to form a nucleus during interphase. Karyomere formation occurs in blastomeres undergoing rapid cell division. (Gene Ontology, GO_0061468)

Genes (149):
- DPPA2 (developmental pluripotency associated 2)
- REEP3 (receptor accessory protein 3)
- MFAP1 (microfibril associated protein 1)
- REEP4 (receptor accessory protein 4)
- DGKE (diacylglycerol kinase epsilon)
- SHC2 (SHC adaptor protein 2)
- BANF1 (barrier to autointegration nuclear assembly factor 1)
- LBR (lamin B receptor)
- UBA52 (ubiquitin A-52 residue ribosomal protein fusion product 1)
- DBF4B (DBF4B-CDC7 kinase regulatory subunit)
- H2BC21 (H2B clustered histone 21)
- TMEM170A (transmembrane protein 170A)
- TMEM201 (transmembrane protein 201)
- ANKLE2 (ankyrin repeat and LEM domain containing 2)
- KIF4A (kinesin family member 4A)
- CDT1 (chromatin licensing and DNA replication factor 1)
- TMPO (thymopoietin)
- SUPT6H (SPT6 homolog, histone chaperone and transcription elongation factor)
- INCENP (inner centromere protein)
- AURKB (aurora kinase B)
- SEC63 (SEC63 protein translocation regulator)
- H2BK1 (H2B.K variant histone 1)
- H2BW2 (H2B.W histone 2)
- H2BW1 (H2B.W histone 1)
- H2BC12L (H2B clustered histone 12 like)
- H2BC13 (H2B clustered histone 13)
- H2BC18 (H2B clustered histone 18)
- H2BC14 (H2B clustered histone 14)
- H2BC26 (H2B clustered histone 26)
- H2BC9 (H2B clustered histone 9)
- H2BC17 (H2B clustered histone 17)
- LMNB1 (lamin B1)
- H2BC15 (H2B clustered histone 15)
- H2BC3 (H2B clustered histone 3)
- H2BC11 (H2B clustered histone 11)
- H2BC12 (H2B clustered histone 12)
- H2BC4 (H2B clustered histone 4)
- H2BC1 (H2B clustered histone 1)
- H2BC5 (H2B clustered histone 5)
- OOEP (oocyte expressed protein)
- YY2 (YY2 transcription factor)
- ZER1 (zyg-11 related cell cycle regulator)
- PMEPA1 (prostate transmembrane protein, androgen induced 1)
- ACIN1 (apoptotic chromatin condensation inducer 1)
- HMGA1 (high mobility group AT-hook 1)
- UNC119 (unc-119 lipid binding chaperone)
- STAG2 (STAG2 cohesin complex component)
- NDC80 (NDC80 kinetochore complex component)
- SYNJ1 (synaptojanin 1)
- H1-0 (H1.0 linker histone)
- LPIN1 (lipin 1)
- ATL2 (atlastin GTPase 2)
- RAD21 (RAD21 cohesin complex component)
- AKAP8L (A-kinase anchoring protein 8 like)
- SON (SON DNA and RNA binding protein)
- ATL3 (atlastin GTPase 3)
- MAU2 (MAU2 sister chromatid cohesion factor)
- CLIP2 (CAP-Gly domain containing linker protein 2)
- DNAJC3 (DnaJ heat shock protein family (Hsp40) member C3)
- PCNA (proliferating cell nuclear antigen)
- INPP5K (inositol polyphosphate-5-phosphatase K)
- CDK1 (cyclin dependent kinase 1)
- VPS72 (vacuolar protein sorting 72 homolog)
- BCL11B (BCL11 transcription factor B)
- RACGAP1 (Rac GTPase activating protein 1)
- COG7 (component of oligomeric golgi complex 7)
- VRK2 (VRK serine/threonine kinase 2)
- SMC1A (structural maintenance of chromosomes 1A)
- ECT2 (epithelial cell transforming 2)
- DLL4 (delta like canonical Notch ligand 4)
- PPIE (peptidylprolyl isomerase E)
- NIPBL (NIPBL cohesin loading factor)
- NUP188 (nucleoporin 188)
- SFI1 (SFI1 centrin binding protein)
- DPPA4 (developmental pluripotency associated 4)
- SYCE1 (synaptonemal complex central element protein 1)
- PLK1 (polo like kinase 1)
- LSM2 (LSM2 homolog, U6 small nuclear RNA and mRNA degradation associated)
- RPN2 (ribophorin II)
- USP17L2 (ubiquitin specific peptidase 17 like family member 2)
- NUP153 (nucleoporin 153)
- CDK2AP1 (cyclin dependent kinase 2 associated protein 1)
- HNRNPU (heterogeneous nuclear ribonucleoprotein U)
- ANLN (anillin, actin binding protein)
- SRRM1 (serine and arginine repetitive matrix 1)
- DDX39A (DExD-box helicase 39A)
- LMNB2 (lamin B2)
- BUB3 (BUB3 mitotic checkpoint protein)
- TIPIN (TIMELESS interacting protein)
- SART1 (spliceosome associated factor 1, recruiter of U4/U6.U5 tri-snRNP)
- UBE4A (ubiquitination factor E4A)
- CCDC39 (coiled-coil domain 39 molecular ruler complex subunit)
- ZWILCH (zwilch kinetochore protein)
- RCC1 (regulator of chromosome condensation 1)
- BNIP1 (BCL2 interacting protein 1)
- SUN1 (Sad1 and UNC84 domain containing 1)
- VCP (valosin containing protein)
- RAB5A (RAB5A, member RAS oncogene family)
- UCHL3 (ubiquitin C-terminal hydrolase L3)
- KTN1 (kinectin 1)
- SNW1 (SNW domain containing 1)
- ESPL1 (extra spindle pole bodies like 1, separase)
- STAG3 (STAG3 cohesin complex component)
- GATAD2A (GATA zinc finger domain containing 2A)
- DNAJC13 (DnaJ heat shock protein family (Hsp40) member C13)
- VRK1 (VRK serine/threonine kinase 1)
- SEC61B (SEC61 translocon subunit beta)
- ZRANB3 (zinc finger RANBP2-type containing 3)
- SNU13 (small nuclear ribonucleoprotein 13)
- UBE2A (ubiquitin conjugating enzyme E2 A)
- LEMD2 (LEM domain nuclear envelope protein 2)
- BAZ1A (bromodomain adjacent to zinc finger domain 1A)
- CLASP1 (cytoplasmic linker associated protein 1)
- KIF11 (kinesin family member 11)
- BUB1 (BUB1 mitotic checkpoint serine/threonine kinase)
- CDCA5 (cell division cycle associated 5)
- CCT2 (chaperonin containing TCP1 subunit 2)
- BANF2 (BANF family member 2)
- SF3B1 (splicing factor 3b subunit 1)
- EMD (emerin)
- HLTF (helicase like transcription factor)
- RTN3 (reticulon 3)
- CCNF (cyclin F)
- DLGAP5 (DLG associated protein 5)
- NUSAP1 (nucleolar and spindle associated protein 1)
- PDS5A (PDS5 cohesin associated factor A)
- SLBP (stem-loop histone mRNA binding protein)
- ZW10 (zw10 kinetochore protein)
- POLDIP3 (DNA polymerase delta interacting protein 3)
- CLASRP (CLK4 associating serine/arginine rich protein)
- RNASEH1 (ribonuclease H1)
- WAPL (WAPL cohesin release factor)
- CETN1 (centrin 1)
- HUS1 (HUS1 checkpoint clamp component)
- SGO1 (shugoshin 1)
- PLCD1 (phospholipase C delta 1)
- UBD (ubiquitin like modifier D)
- CALR (calreticulin)
- DDX39B (DExD-box helicase 39B)
- CDC20 (cell division cycle 20)
- RBMX (RNA binding motif protein X-linked)
- STIM1 (stromal interaction molecule 1)
- DBF4 (DBF4-CDC7 kinase regulatory subunit)
- DCTN2 (dynactin subunit 2)
- CDC5L (cell division cycle 5 like)
- RPL22 (ribosomal protein L22)
- CHRD (chordin)
- SLC7A1 (solute carrier family 7 member 1)
- LEMD3 (LEM domain containing 3)

Link: http://amigo.geneontology.org/amigo/term/GO:0061468
